GeneRIF Biological Term Annotations
Organism: Homo sapiens
Source: Harmonizome
Statements describing functions of genes distilled from biomedical publications

CTCF, RNGTT, TJP1, TLR2, TRPM8 (hce)
XRCC4, XRCC5 (xrcc4p)
DOK6, RET (dok6; docking protein 6. DOK6 is a member of the DOK (see DOK1; MIM 602919) family of intracellular adaptors that play a role in the RET (MIM 164761) signaling cascade (Crowder et al., 2004 [PubMed 15286081]).[supplied by OMIM, Mar 2008] (NCBI Entrez Gene Database, 220164))
AFTPH, SYNRG (aftiphilinp200gammasynergin)
GBA1, GBA2, SNCA (gba1)
NCBP1, NCBP2 (cbp20)
MDM2, TP53 (phe19ala)
CYLD, ESR1, SMARCC1, SMARCC2, SMARCE1, TRIP12 (baf57)
AR, KDM1A (androgenreceptordependent)
XRCC1, XRCC3 (xrcc3thr241met)
FEM1A, FEM1B, GLI1 (fem1b; fem-1 homolog b (C. elegans). This gene encodes an ankyrin repeat protein that belongs to the death receptor-associated family of proteins and plays a role in mediating apoptosis. The encoded protein is also thought to function in the replication stress-induced checkpoint signaling pathway via interaction with checkpoint kinase 1. [provided by RefSeq, Aug 2013] (NCBI Entrez Gene Database, 10116))
CRYBG1, ERGIC1, TMED3, TPX2 (ergic1; endoplasmic reticulum-golgi intermediate compartment (ERGIC) 1. This gene encodes a cycling membrane protein which is an endoplasmic reticulum-golgi intermediate compartment (ERGIC) protein which interacts with other members of this protein family to increase their turnover. [provided by RefSeq, Jul 2008] (NCBI Entrez Gene Database, 57222))
CHSY1, NBL1, TP73 (dan)
F3, TFPI (tftissue)
BRCA1, EZH2 (brca1mutation)
CPSF2, CPSF3 (cpsf2; cleavage and polyadenylation specific factor 2, 100kDa.  (NCBI Entrez Gene Database, 53981))
DPYSL2, GDNF, RET, SPHK1, SPRY2 (tgw)
PTGES, PTGS2, SLC2A1 (ca922)
DEFB105A, DEFB106A (epididymisspecific)
CCDC88A, GNAI3 (galphai3giv)
ITGA4, ITGB1 (cxcl12s1p)
PCNA, ZRANB3 (zranb3; zinc finger, RAN-binding domain containing 3.  (NCBI Entrez Gene Database, 84083))
AHR, FKBP5, HSP90AA1, PPID (cyp40)
PIP5K1B, SYK (pip5k1b; phosphatidylinositol-4-phosphate 5-kinase, type I, beta.  (NCBI Entrez Gene Database, 8395))
ABCG2, DAO, PARP1 (acyclovir; An oxopurine that is guanine substituted by a (2-hydroxyethoxy)methyl substituent at position 9. (Chemical Entities of Biological Interest Ontology, CHEBI_2453))
HBB, KCNJ11 (nova)
FAAH, GNB3, NAPEPLD, PROZ, PTGS1 (steadily)
SERF1A, SERF2 (serf2; small EDRK-rich factor 2.  (NCBI Entrez Gene Database, 10169))
ERVFRD-1, GCM1, MFSD2A, MFSD2B, MYCL (mfsd2a)
LPA, PLG, SIGLEC14, SIGLEC5 (siglec14; sialic acid binding Ig-like lectin 14.  (NCBI Entrez Gene Database, 100049587))
